autophagosome-lysosome fusion (GO:0061909)
Mus musculus, miEAA, GO Annotations indirect mature

microRNAs (5):
mmu-miR-124-3p, mmu-miR-181a-5p, mmu-miR-297a-5p, mmu-miR-324-3p, mmu-miR-590-3p
